microRNA set: skeletal myofibril assembly (GO:0014866)
Species: Mus musculus
Database: miEAA, GO Annotations indirect mature

microRNAs (24):
- mmu-miR-129-5p
- mmu-miR-706
- mmu-miR-10a-5p
- mmu-miR-544-5p
- mmu-miR-292a-5p
- mmu-miR-136-5p
- mmu-miR-495-3p
- mmu-miR-339-5p
- mmu-miR-362-5p
- mmu-miR-539-5p
- mmu-miR-509-5p
- mmu-miR-1895
- mmu-miR-3473d
- mmu-miR-5135
- mmu-miR-674-5p
- mmu-miR-10b-5p
- mmu-miR-758-3p
- mmu-miR-24-3p
- mmu-miR-3097-3p
- mmu-miR-290a-5p
- mmu-miR-3082-5p
- mmu-miR-717
- mmu-miR-149-5p
- mmu-miR-1192
